Gene list: HP_SUPRANUCLEAR_GAZE_PALSY
Species: Homo sapiens
Database: MSigDB 2026.2.Hs, Human Phenotype Ontology
Description: Supranuclear gaze palsy. A supranuclear gaze palsy is an inability to look in a particular direction as a result of cerebral impairment. There is a loss of the voluntary aspect of eye movements, but, as the brainstem is still intact, all the reflex conjugate eye movements are normal. [https://orcid.org/0000-0002-0736-9199]
Exact source: HP:0000605

Members (66):
- MTFMT (mitochondrial methionyl-tRNA formyltransferase)
- CCDC88C (coiled-coil and HOOK domain protein 88C)
- SPG11 (SPG11 vesicle trafficking associated, spatacsin)
- POLR1A (RNA polymerase I subunit A)
- TARDBP (TAR DNA binding protein)
- NOP56 (NOP56 ribonucleoprotein)
- ALDH4A1 (aldehyde dehydrogenase 4 family member A1)
- ATP13A2 (ATPase cation transporting 13A2)
- POLR3B (RNA polymerase III subunit B)
- PIGT (phosphatidylinositol glycan anchor biosynthesis class T)
- TANGO2 (transport and golgi organization 2 homolog)
- GNE (glucosamine (UDP-N-acetyl)-2-epimerase/N-acetylmannosamine kinase)
- NEK9 (NIMA related kinase 9)
- TBK1 (TANK binding kinase 1)
- MAPT (microtubule associated protein tau)
- SQSTM1 (sequestosome 1)
- SLC9A6 (solute carrier family 9 member A6)
- HLA-DQB1 (major histocompatibility complex, class II, DQ beta 1)
- ADD3 (adducin 3)
- ACBD6 (acyl-CoA binding domain containing 6)
- MUSK (muscle associated receptor tyrosine kinase)
- NAXE (NAD(P)HX epimerase)
- UBQLN2 (ubiquilin 2)
- VCP (valosin containing protein)
- FTL (ferritin light chain)
- SYNJ1 (synaptojanin 1)
- GBA1 (glucosylceramidase beta 1)
- ATXN1 (ataxin 1)
- C9orf72 (C9orf72-SMCR8 complex subunit)
- PLP1 (proteolipid protein 1)
- PLA2G6 (phospholipase A2 group VI)
- RAB3A (RAB3A, member RAS oncogene family)
- NPC2 (NPC intracellular cholesterol transporter 2)
- PSAP (prosaposin)
- AGTPBP1 (ATP/GTP binding carboxypeptidase 1)
- ROBO3 (roundabout guidance receptor 3)
- SORD (sorbitol dehydrogenase)
- NKX6-2 (NK6 homeobox 2)
- ERLIN1 (ER lipid raft associated 1)
- PRNP (prion protein (Kanno blood group))
- SPTLC2 (serine palmitoyltransferase long chain base subunit 2)
- FA2H (fatty acid 2-hydroxylase)
- HOXA1 (homeobox A1)
- CHCHD10 (coiled-coil-helix-coiled-coil-helix domain containing 10)
- SPG7 (SPG7 matrix AAA peptidase subunit, paraplegin)
- POLG (DNA polymerase gamma, catalytic subunit)
- KCNC3 (potassium voltage-gated channel subfamily C member 3)
- DCC (DCC netrin 1 receptor)
- TWNK (twinkle mtDNA helicase)
- DLAT (dihydrolipoamide S-acetyltransferase)
- TRMT2B (tRNA methyltransferase 2B)
- POLR3A (RNA polymerase III subunit A)
- SPTLC1 (serine palmitoyltransferase long chain base subunit 1)
- UBAP1 (ubiquitin associated protein 1)
- FUS (FUS DNA/RNA binding protein)
- NPC1 (NPC intracellular cholesterol transporter 1)
- EEFSEC (eukaryotic elongation factor, selenocysteine-tRNA specific)
- ALS2 (alsin Rho guanine nucleotide exchange factor ALS2)
- EIF2AK2 (eukaryotic translation initiation factor 2 alpha kinase 2)
- VPS13A (vacuolar protein sorting 13 homolog A)
- DCTN1 (dynactin subunit 1)
- VAMP1 (vesicle associated membrane protein 1)
- ELOVL4 (ELOVL fatty acid elongase 4)
- SIGMAR1 (sigma receptor chaperone 1)
- AASS (aminoadipate-semialdehyde synthase)
- SYNE1 (spectrin repeat containing nuclear envelope protein 1)
